Organism: Homo sapiens
Source: miEAA, miRPathDB GO Biological process mature

microRNAs (4):
hsa-miR-101-3p, hsa-miR-196b-5p, hsa-miR-19a-3p, hsa-miR-145-5p

microRNA set: bronchus development
